Disease: X-linked cleft palate with or without ankyloglossia
Species: Xenopus tropicalis
Database: Alliance of Genome Resources disease annotations
Description: A cleft palate that has material basis in mutation in the TBX22 gene on chromosome Xq21.
Identifier: DOID:0060613
Synonyms: CPX; X-linked cleft palate; X-linked cleft palate and ankyloglossia
Parent terms: is a X-linked monogenic disease; is a cleft palate
Evidence codes: IEA electronic annotation

Associated genes (1):
- tbx22 (T-box 22): implicated via orthology, IEA based on TBX22 (Hsa), Tbx22 (Mmu)
